Organism: Homo sapiens
Source: HGNC gene groups

Members (3):
- DCLRE1A
- DCLRE1B
- DCLRE1C

Gene group: DNA cross-link repair family (DCLRE1)
Identifier: HGNC group 2035
Parent terms: subgroup of MBL fold containing DNA/RNA interacting subfamily
